# Intermittent Tremor

Organism: Homo sapiens
Source: DisGeNET, curated associations
Class: Sign or Symptom

Associated genes (9):
- ACHE (acetylcholinesterase (Yt blood group)): score 0.30; CTD; 1 papers
- ADORA2A (adenosine A2a receptor): score 0.30; CTD; 1 papers
- ADRB2 (adrenoceptor beta 2): score 0.30; CTD; 4 papers
- ATP7A (ATPase copper transporting alpha): score 0.30; CTD; 1 papers
- CHRM4 (cholinergic receptor muscarinic 4): score 0.30; CTD; 1 papers
- CYP2D6 (cytochrome P450 family 2 subfamily D member 6 (gene/pseudogene)): score 0.30; CTD; 1 papers
- HTR1A (5-hydroxytryptamine receptor 1A): score 0.30; CTD; 1 papers
- SCN8A (sodium voltage-gated channel alpha subunit 8): score 0.30; CTD; 1 papers
- TRH (thyrotropin releasing hormone): score 0.30; CTD; 2 papers

UMLS: C0234372
